brainstem development
Bos taurus, Gene Ontology annotations

The progression of the brainstem from its formation to the mature structure. The brainstem is the part of the brain that connects the brain with the spinal cord.

Identifier: GO:0003360
Parent terms: is a animal gross anatomical part developmental process
Aspect: biological process
Evidence codes: IEA electronic annotation

Genes annotated directly (2):
- PHOX2B (paired like homeobox 2B): involved in, IEA
- ATF2 (activating transcription factor 2): involved in, IEA
